PMC8160578-JCB 202009147 TableS4.xlsx-MYBL2 targets-Genes N 532 MYBL2
Homo sapiens, Enrichr library Rummagene transcription factors

Study: PMC8160578
Set type: gene sets mined from supplementary tables of open-access papers
Resource: https://rummagene.com/

Genes (492):
ACOT13, ADAT2, ADSS2, AFF1, AGBL5, AIMP2, AKAP11, AKIRIN2, ANG, ANKRD28, ANLN, ANP32E, APOLD1, ARF6, ARFGEF2, ARHGEF39, ARID2, ARID3B, ARL6IP1, ARMC1, ASH2L, ASPM, ATAD2, ATAD5, ATF2,
ATF6, ATF7IP, ATF7IP2, ATL2, ATP5F1B, ATR, AURKA, AURKB, B4GALT4, BIRC2, BIRC5, BNIP3L, BORA, BRIP1, BTF3, BUB1, BUB1B, BUB3, CACYBP, CALM2, CAND1, CBX5, CCDC18, CCDC88A, CCNA2,
CCNB1, CCNB2, CCNC, CCNG1, CCNG2, CDC14B, CDC14C, CDC20, CDC25C, CDC27, CDC73, CDCA2, CDCA3, CDCA4, CDCA8, CDK1, CDK19, CDK5RAP2, CDKN2C, CDKN2D, CDKN3, CEBPZOS, CENPA, CENPC, CENPE,
CENPF, CENPL, CENPO, CENPU, CENPW, CEP120, CEP192, CEP295, CEP350, CEP44, CEP70, CFAP418, CFLAR, CHD2, CHEK2, CIT, CKAP2, CKAP2L, CKAP5, CKS2, CLTC, CMC2, CMSS1, CNTRL, COPS4,
COPS7A, COX17, COX20, COX7A2, COX7A2P2, COX8A, CRADD, CREM, CSTF2T, CTNND1, CUL3, CYB5B, DBF4, DCAF11, DCAF7, DCAKD, DCLRE1C, DCP2, DCT, DDX21, DDX39A, DEPDC1, DEPDC1B, DHFR, DHFR2,
DHX8, DLGAP5, DNAJB4, DNAJC2, DPP9, DSE, DTYMK, DZIP3, E2F7, E2F8, ECHDC1, ECT2, EEF1AKMT2, EIF3F, EIF4E, ELF2, ELP3, EMC9, EPB41L2, EPS15, ESPL1, EXD1, EZH2, FAABTP, FAM76B,
FANCM, FARSB, FBXO5, FNDC3A, FOXP1, FUBP1, FUS, FZR1, G2E3, GAB2, GAB4, GAS2L3, GBA1, GDI2, GDPD4, GEMIN2, GIN1, GMNN, GPSM2, GTF2A1, GTPBP10, GTSE1, H1-2, H1-5, H2AC4,
H2AC7, H2AC8, H2AX, H2AZ1, H2AZ2, H2BC11, H2BC13, H2BC5, H3C13, H3C14, H3C15, H4C1, H4C11, H4C12, H4C13, H4C14, H4C15, H4C16, H4C2, H4C3, H4C4, H4C5, H4C6, H4C8, H4C9,
HACL2, HADHA, HASPIN, HAUS8, HINT1, HINT3, HIPK3, HJURP, HMGB1, HMGB2, HMGN2, HMGN3, HMMR, HNRNPA2B1, HNRNPLL, HNRNPR, HNRNPUL1, HP1BP3, HPS4, HSD17B11, HYLS1, IER5, IFIT3, IL1R1, ILF2,
INCENP, INTS12, IQGAP3, ITGB3BP, JADE1, JPT1, KAT7, KCTD20, KDM3A, KIF11, KIF15, KIF18A, KIF18B, KIF20A, KIF20B, KIF22, KIF23, KIF2A, KIF2C, KIF4A, KIF4B, KIFC1, KLF6, KLHL20, KMT5A,
KNL1, KNSTRN, KPNA2, KRR1, LARP4, LBR, LCORL, LDLR, LMNB1, LNP1, LSM5, LUC7L2, MAPRE2, MAZ, MBNL1, MCCC2, MDM2, MDM4, MED7, MEPCE, METTL13, MFAP1, MFSD11, MGME1, MIS18BP1,
MKI67, MORF4L2, MPHOSPH9, MRPL1, MSL2, MTMR12, MTRF1L, MXD3, NADK2, NCAPD2, NCAPG, NCAPG2, NCAPH, NCOA7, NDC80, NDE1, NEIL3, NEURL1B, NFE2L2, NFIA, NFYC, NIF3L1, NMBR, NUCKS1, NUF2,
NUMA1, NUP205, NUP35, NUSAP1, PAN2, PARPBP, PBK, PCBD2, PCF11, PCGF5, PCM1, PGAP1, PGRMC2, PHACTR4, PHF7, PIAS1, PIF1, PLGRKT, PLK1, PLK4, PNPT1, PNRC2, POLH, POLQ, POLR2M,
POU2F1, PPM1B, PPM1G, PPP1R10, PPP1R1C, PPP2R5C, PRC1, PRDM10, PRPSAP1, PRRC2A, PSMC2, PSMD14, PSPC1, PSRC1, PTCD3, PTGES3, PTTG1, PTTG2, PTTG3P, PUM3, PUS10, QSER1, RACGAP1, RAD50, RAD51C,
RAD9B, RANGAP1, RAP2B, RAPGEF1, RAPGEF6, RBBP5, RBM14, RBM14-RBM4, RBM45, RBMX, RBSN, RCCD1, REXO5, RFC3, RFWD3, RHEB, RHOT1, RNF26, RPL23, RPS7, RRM2, RTKN2, SAC3D1, SACK1D, SDAD1,
SEC22B, SEPHS2, SF3B3, SFPQ, SGO2, SH3GL1, SKA3, SLAIN2, SLC33A1, SLC39A10, SLC39A9, SLC7A11, SLMAP, SLX4IP, SMC2, SMC3, SMC4, SMG8, SMPD4, SNRPC, SPA17, SPAG5, SPC24, SPC25, SPDL1,
SPIN4, SREK1, SRRT, SRSF1, SRSF10, SRSF11, SRSF3, STIL, STOM, STT3B, SUV39H1, SYBU, TACC3, TAF5, TBC1D15, TBC1D31, TCERG1, TDP1, TFB1M, TFPI, THOC1, THOC2, TICRR, TIMM10, TIMM9,
TMA16, TMBIM4, TMBIM6, TMEM140, TMEM245, TMEM263, TMEM267, TMPO, TNPO3, TOM1, TOMM20, TOP2A, TOR1AIP2, TPX2, TRIM24, TROAP, TSLIG3B, TTC21B, TTC32, TTK, TUBA1B, TUBA1C, TXLNA, UBALD2, UBAP2,
UBE2C, UBE2D2, UBE2S, UBE2T, UBP1, UGP2, UQCRC2, USP1, USP15, USP32, USP6, WDR36, WDR62, WEE1, WNK1, XPO1, YEATS4, ZC3HC1, ZCCHC8, ZFP91, ZKSCAN5, ZKSCAN8, ZMYM1, ZNF117, ZNF221,
ZNF24, ZNF268, ZNF280C, ZNF284, ZNF484, ZNF490, ZNF595, ZNF689, ZNF708, ZNF716, ZNF718, ZNF726, ZNF728, ZNF732, ZNF90, ZRANB3, ZSCAN12
